Organism: Homo sapiens
Source: Probes & Drugs

Targets (4):
- ALDH1A1 (aldehyde dehydrogenase 1 family member A1): biochemical pActivity 4.75
- MEN1 (menin 1): biochemical pActivity 4.9
- AMPC: biochemical pActivity 4.5
- KMT2A (lysine methyltransferase 2A): biochemical pActivity 4.9

Compound: PD231951
